Organism: Macaca mulatta
Source: Gene Ontology annotations
Aspect: molecular function
Evidence codes: IBA biological aspect of ancestor; IEA electronic annotation

Genes annotated directly (2):
- METTL4 (methyltransferase 4, N6-adenosine): enables, IBA; IEA
- HEMK2 (HemK methyltransferase 2, ETF1 glutamine and histone H4 lysine): enables, IEA

GO term: site-specific DNA-methyltransferase (adenine-specific) activity
Catalysis of the reaction: S-adenosyl-L-methionine + DNA adenine = S-adenosyl-L-homocysteine + DNA 6-methylaminopurine.
Identifier: GO:0009007
Parent terms: is a S-adenosylmethionine-dependent methyltransferase activity; is a DNA-methyltransferase activity
